GO term: type 1 orexin receptor binding
Species: Mus musculus
Database: Gene Ontology annotations
Description: Binding to a type 1 orexin receptor.
Identifier: GO:0031771
Synonyms: OX1 orexin receptor binding; type 1 hypocretin receptor binding
Parent terms: is a orexin receptor binding
Aspect: molecular function
Evidence codes: IBA biological aspect of ancestor; IEA electronic annotation; ISO sequence orthology

Genes annotated directly (1):
- Hcrt (hypocretin): enables, IBA; ISO; IEA
